# GOBP_REGULATION_OF_CHOLESTEROL_BIOSYNTHETIC_PROCESS

Organism: Homo sapiens
Source: MSigDB 2026.2.Hs, GO biological process

regulation of cholesterol biosynthetic process

Members (33):
QKI, SREBF1, MAPK1, GPR146, SCAP, SREBF2, GNAI1, SEC14L2, PRKAA1, PRKACA, LPCAT3, CHLSN, ABCG1, ERLIN2, MIR185, MIR182, ERLIN1, MBTPS1, KPNB1, MARCHF6, MBTPS2, ABCG4, CYP7A1, MIR98, INSIG1,
MIR30C1, MIR548P, AQP8, PAQR3, FGF1, APOE, MIR96, MIR342

Exact source: GO:0045540
